Organism: Homo sapiens
Source: miEAA, MNDR precursor

microRNAs (546):
hsa-mir-130b, hsa-mir-638, hsa-mir-26a-1, hsa-mir-384, hsa-mir-548a-3, hsa-mir-369, hsa-mir-15b, hsa-mir-192, hsa-mir-610, hsa-mir-3130-2, hsa-mir-125b-2, hsa-mir-517c, hsa-mir-320a, hsa-mir-214, hsa-mir-129-2, hsa-mir-140, hsa-mir-659, hsa-mir-106b, hsa-mir-542, hsa-mir-297, hsa-mir-492, hsa-mir-544a, hsa-mir-339, hsa-mir-520c, hsa-mir-1915,
hsa-mir-485, hsa-mir-625, hsa-mir-365a, hsa-mir-513b, hsa-mir-448, hsa-mir-302f, hsa-mir-431, hsa-mir-600, hsa-mir-184, hsa-mir-519d, hsa-mir-130a, hsa-mir-410, hsa-mir-1246, hsa-mir-3196, hsa-mir-34c, hsa-mir-519a-2, hsa-mir-337, hsa-mir-298, hsa-mir-200b, hsa-mir-1229, hsa-mir-326, hsa-mir-552, hsa-mir-2861, hsa-mir-320b-2, hsa-mir-378f,
hsa-mir-320c-2, hsa-mir-658, hsa-mir-550a-3, hsa-mir-711, hsa-mir-551a, hsa-mir-363, hsa-mir-655, hsa-mir-24-2, hsa-mir-152, hsa-mir-376a-1, hsa-mir-1299, hsa-mir-190a, hsa-mir-103b-1, hsa-mir-3940, hsa-mir-518c, hsa-mir-376c, hsa-mir-202, hsa-let-7f-2, hsa-mir-2355, hsa-mir-378d-1, hsa-mir-135a-2, hsa-mir-148a, hsa-mir-10a, hsa-let-7g, hsa-mir-1249,
hsa-mir-199a-1, hsa-mir-488, hsa-mir-132, hsa-mir-376b, hsa-mir-182, hsa-mir-449a, hsa-mir-216b, hsa-mir-18a, hsa-mir-193b, hsa-mir-29b-2, hsa-mir-514a-1, hsa-mir-490, hsa-mir-484, hsa-mir-335, hsa-mir-432, hsa-mir-29a, hsa-mir-451a, hsa-mir-25, hsa-mir-1286, hsa-mir-330, hsa-mir-520g, hsa-let-7b, hsa-mir-191, hsa-mir-31, hsa-mir-367,
hsa-mir-941-4, hsa-mir-370, hsa-mir-7-1, hsa-mir-125b-1, hsa-mir-522, hsa-mir-128-1, hsa-mir-516a-1, hsa-mir-135b, hsa-mir-525, hsa-mir-378a, hsa-mir-129-1, hsa-mir-378c, hsa-mir-1296, hsa-mir-296, hsa-mir-342, hsa-mir-103b-2, hsa-mir-509-2, hsa-mir-181a-1, hsa-mir-450a-2, hsa-mir-591, hsa-mir-320c-1, hsa-mir-1271, hsa-mir-601, hsa-mir-373, hsa-mir-1266,
hsa-mir-487b, hsa-mir-299, hsa-mir-487a, hsa-mir-629, hsa-mir-433, hsa-mir-583, hsa-mir-1287, hsa-mir-518f, hsa-mir-147b, hsa-mir-516b-1, hsa-mir-153-1, hsa-mir-7-2, hsa-mir-518a-2, hsa-mir-204, hsa-mir-663a, hsa-mir-375, hsa-mir-617, hsa-mir-3179-1, hsa-mir-520a, hsa-mir-519a-1, hsa-mir-378e, hsa-mir-98, hsa-mir-194-2, hsa-mir-126, hsa-mir-24-1,
hsa-mir-518b, hsa-mir-605, hsa-mir-567, hsa-mir-221, hsa-mir-1293, hsa-mir-550a-1, hsa-mir-550b-2, hsa-let-7a-3, hsa-mir-23a, hsa-mir-2110, hsa-mir-571, hsa-mir-608, hsa-mir-584, hsa-mir-1471, hsa-mir-627, hsa-mir-320d-2, hsa-mir-346, hsa-mir-3163, hsa-mir-200c, hsa-mir-149, hsa-mir-128-2, hsa-mir-544b, hsa-mir-320b-1, hsa-mir-598, hsa-mir-621,
hsa-mir-20a, hsa-mir-208b, hsa-mir-1302-8, hsa-mir-3130-1, hsa-mir-378d-2, hsa-mir-513c, hsa-mir-27a, hsa-mir-377, hsa-mir-199b, hsa-mir-632, hsa-mir-1260a, hsa-mir-1224, hsa-mir-760, hsa-mir-942, hsa-mir-1181, hsa-mir-497, hsa-mir-361, hsa-mir-520h, hsa-mir-9-1, hsa-mir-515-1, hsa-mir-564, hsa-mir-640, hsa-mir-338, hsa-mir-425, hsa-mir-517a,
hsa-mir-34a, hsa-mir-187, hsa-mir-630, hsa-mir-513a-2, hsa-mir-501, hsa-mir-122, hsa-mir-127, hsa-mir-92b, hsa-mir-301a, hsa-mir-208a, hsa-mir-196a-2, hsa-mir-489, hsa-mir-1245b, hsa-mir-769, hsa-mir-509-3, hsa-mir-124-1, hsa-mir-103a-1, hsa-mir-21, hsa-mir-18b, hsa-mir-193a, hsa-mir-365b, hsa-mir-150, hsa-mir-423, hsa-mir-30c-2, hsa-mir-1302-3,
hsa-mir-302d, hsa-mir-218-1, hsa-mir-513a-1, hsa-mir-650, hsa-mir-124-2, hsa-mir-1302-5, hsa-mir-452, hsa-mir-4306, hsa-mir-301b, hsa-mir-1469, hsa-mir-642a, hsa-mir-873, hsa-let-7f-1, hsa-mir-331, hsa-mir-599, hsa-let-7e, hsa-mir-518e, hsa-mir-374a, hsa-mir-483, hsa-mir-133a-1, hsa-mir-519b, hsa-mir-502, hsa-mir-181d, hsa-mir-9-3, hsa-mir-1245a,
hsa-mir-33a, hsa-mir-523, hsa-mir-524, hsa-mir-654, hsa-mir-103a-2, hsa-mir-139, hsa-mir-499a, hsa-mir-532, hsa-mir-515-2, hsa-mir-505, hsa-mir-92a-1, hsa-mir-1227, hsa-mir-508, hsa-mir-411, hsa-mir-510, hsa-mir-1207, hsa-mir-188, hsa-mir-300, hsa-mir-1827, hsa-mir-19b-1, hsa-mir-409, hsa-mir-518a-1, hsa-mir-378h, hsa-mir-374b, hsa-mir-124-3,
hsa-mir-302b, hsa-mir-548b, hsa-mir-622, hsa-mir-302c, hsa-mir-619, hsa-mir-1285-1, hsa-mir-652, hsa-mir-15a, hsa-mir-633, hsa-mir-647, hsa-mir-106a, hsa-mir-548a-2, hsa-mir-92a-2, hsa-mir-205, hsa-mir-147a, hsa-mir-138-2, hsa-mir-1285-2, hsa-mir-575, hsa-mir-589, hsa-mir-10b, hsa-mir-514a-2, hsa-mir-323a, hsa-mir-766, hsa-mir-641, hsa-mir-379,
hsa-mir-574, hsa-mir-521-2, hsa-mir-1236, hsa-mir-1233-1, hsa-mir-101-2, hsa-mir-449b, hsa-mir-323b, hsa-mir-874, hsa-mir-590, hsa-mir-3151, hsa-mir-1302-1, hsa-mir-539, hsa-mir-362, hsa-mir-516a-2, hsa-mir-1302-6, hsa-mir-32, hsa-mir-548a-1, hsa-mir-134, hsa-mir-504, hsa-mir-451b, hsa-mir-190b, hsa-mir-500a, hsa-mir-520b, hsa-mir-371a, hsa-mir-500b,
hsa-mir-144, hsa-mir-1202, hsa-mir-922, hsa-let-7a-2, hsa-mir-218-2, hsa-mir-511, hsa-mir-30e, hsa-mir-520f, hsa-let-7c, hsa-mir-133b, hsa-mir-548c, hsa-mir-30d, hsa-mir-93, hsa-mir-215, hsa-mir-509-1, hsa-mir-1231, hsa-mir-210, hsa-mir-611, hsa-mir-1-2, hsa-mir-526b, hsa-mir-635, hsa-mir-421, hsa-mir-19a, hsa-mir-224, hsa-mir-1183,
hsa-mir-944, hsa-mir-198, hsa-mir-708, hsa-mir-324, hsa-mir-561, hsa-mir-526a-2, hsa-mir-449c, hsa-mir-520e, hsa-mir-577, hsa-mir-105-2, hsa-mir-3179-3, hsa-mir-885, hsa-mir-765, hsa-mir-99a, hsa-mir-222, hsa-mir-1305, hsa-mir-3179-2, hsa-mir-3148, hsa-mir-135a-1, hsa-mir-378b, hsa-mir-1301, hsa-mir-507, hsa-mir-340, hsa-mir-648, hsa-mir-30c-1,
hsa-mir-671, hsa-mir-34b, hsa-mir-151a, hsa-mir-20b, hsa-mir-29b-1, hsa-mir-646, hsa-mir-376a-2, hsa-mir-657, hsa-mir-1302-7, hsa-mir-26b, hsa-mir-382, hsa-mir-185, hsa-mir-495, hsa-mir-941-1, hsa-mir-329-1, hsa-mir-1909, hsa-mir-197, hsa-mir-596, hsa-mir-550a-2, hsa-mir-30a, hsa-mir-194-1, hsa-mir-99b, hsa-mir-519e, hsa-mir-181a-2, hsa-mir-642b,
hsa-mir-450b, hsa-mir-195, hsa-mir-1273c, hsa-mir-628, hsa-mir-663b, hsa-mir-372, hsa-mir-216a, hsa-mir-9-2, hsa-mir-133a-2, hsa-mir-744, hsa-mir-125a, hsa-mir-1297, hsa-mir-935, hsa-mir-320d-1, hsa-mir-450a-1, hsa-mir-1247, hsa-mir-494, hsa-mir-212, hsa-mir-345, hsa-mir-592, hsa-mir-33b, hsa-mir-454, hsa-mir-378g, hsa-mir-138-1, hsa-mir-1322,
hsa-mir-514a-3, hsa-mir-521-1, hsa-mir-153-2, hsa-mir-181b-1, hsa-mir-718, hsa-mir-181c, hsa-let-7i, hsa-mir-503, hsa-mir-146a, hsa-mir-1303, hsa-mir-151b, hsa-mir-1228, hsa-mir-660, hsa-mir-329-2, hsa-mir-616, hsa-mir-186, hsa-mir-602, hsa-mir-612, hsa-mir-223, hsa-mir-938, hsa-mir-181b-2, hsa-mir-516b-2, hsa-mir-1323, hsa-mir-675, hsa-mir-668,
hsa-mir-506, hsa-mir-550b-1, hsa-mir-142, hsa-mir-637, hsa-mir-302a, hsa-mir-595, hsa-mir-27b, hsa-mir-196a-1, hsa-mir-548d-1, hsa-mir-455, hsa-mir-217, hsa-mir-1302-4, hsa-mir-758, hsa-mir-183, hsa-mir-1256, hsa-mir-100, hsa-mir-1290, hsa-let-7a-1, hsa-mir-1-1, hsa-mir-491, hsa-mir-105-1, hsa-mir-527, hsa-mir-3186, hsa-mir-320e, hsa-mir-661,
hsa-mir-101-1, hsa-mir-593, hsa-mir-662, hsa-mir-1179, hsa-mir-200a, hsa-mir-624, hsa-mir-512-2, hsa-mir-615, hsa-mir-933, hsa-mir-378i, hsa-mir-636, hsa-mir-196b, hsa-mir-16-1, hsa-mir-16-2, hsa-mir-498, hsa-mir-422a, hsa-mir-557, hsa-mir-545, hsa-mir-26a-2, hsa-mir-1275, hsa-mir-145, hsa-mir-499b, hsa-mir-1234, hsa-mir-569, hsa-let-7d,
hsa-mir-28, hsa-mir-96, hsa-mir-548d-2, hsa-mir-614, hsa-mir-22, hsa-mir-328, hsa-mir-1180, hsa-mir-4257, hsa-mir-30b, hsa-mir-154, hsa-mir-107, hsa-mir-146b, hsa-mir-141, hsa-mir-17, hsa-mir-137, hsa-mir-512-1, hsa-mir-155, hsa-mir-29c, hsa-mir-23b, hsa-mir-941-3, hsa-mir-582, hsa-mir-526a-1, hsa-mir-199a-2, hsa-mir-520d, hsa-mir-493,
hsa-mir-570, hsa-mir-325, hsa-mir-95, hsa-mir-211, hsa-mir-429, hsa-mir-148b, hsa-mir-1302-2, hsa-mir-519c, hsa-mir-7-3, hsa-mir-572, hsa-mir-1258, hsa-mir-136, hsa-mir-767, hsa-mir-383, hsa-mir-381, hsa-mir-302e, hsa-mir-143, hsa-mir-1233-2, hsa-mir-424, hsa-mir-603, hsa-mir-19b-2

microRNA set: Acquired immunodeficiency syndrome
